GO term: (N-acetylneuraminyl)-galactosylglucosylceramide N-acetylgalactosaminyltransferase activity
Species: Mus musculus
Database: Gene Ontology annotations
Description: Catalysis of the reaction: UDP-N-acetyl-D-galactosamine + (N-acetylneuraminyl)-D-galactosyl-D-glucosylceramide = UDP + N-acetyl-D-galactosaminyl-(N-acetylneuraminyl)-D-galactosyl-D-glucosylceramide.
Identifier: GO:0003947
Parent terms: is a acetylgalactosaminyltransferase activity
Aspect: molecular function
Evidence codes: IEA electronic annotation; IMP mutant phenotype; ISO sequence orthology; ISS sequence or structural similarity

Genes annotated directly (1):
- B4galnt1 (beta-1,4-N-acetyl-galactosaminyl transferase 1): enables, IMP PMID:8855236; IEA; ISS; ISO
